# Regulation of Establishment of Protein Localization (GO:0070201)

Organism: Homo sapiens
Source: Enrichr library GO Biological Process 2026
Set type: genes annotated to a Gene Ontology biological process
Resource: http://www.geneontology.org/

Genes (14):
- OOEP (oocyte expressed protein)
- CEP295 (centrosomal protein 295)
- DNAJA1 (DnaJ heat shock protein family (Hsp40) member A1)
- SCFD1 (sec1 family domain containing 1)
- KIAA0586 (KIAA0586)
- CEP290 (centrosomal protein 290)
- GAPVD1 (GTPase activating protein and VPS9 domains 1)
- CORO2B (coronin 2B)
- CEP120 (centrosomal protein 120)
- CTSD (cathepsin D)
- TREM2 (triggering receptor expressed on myeloid cells 2)
- CEP135 (centrosomal protein 135)
- SPIDR (scaffold protein involved in DNA repair)
- CPAP (centrosome assembly and centriole elongation protein)
